Organism: Homo sapiens
Source: miEAA, NPInter precursor

microRNAs (1):
hsa-mir-30c-1

microRNA set: UBE2O
